Organism: Escherichia coli K-12
Source: Gene Ontology annotations
Aspect: biological process
Evidence codes: IBA biological aspect of ancestor; IEA electronic annotation

Genes annotated directly (1):
- ribF (bifunctional riboflavin kinase/FMN adenylyltransferase): involved in, IEA; IBA

GO term: FMN biosynthetic process
The chemical reactions and pathways resulting in the formation of FMN, the oxidized form of flavin mononucleotide (riboflavin 5'-(dihydrogen phosphate)), which acts as a coenzyme for a number of oxidative enzymes including NADH dehydrogenase.
Identifier: GO:0009398
Synonyms: FMN anabolism; FMN biosynthesis; FMN formation; FMN synthesis
Parent terms: is a ribonucleoside monophosphate biosynthetic process; is a ribonucleotide biosynthetic process; is a flavin-containing compound biosynthetic process; is a FMN metabolic process
